# retinal inner plexiform layer

Organism: Danio rerio
Source: ZFIN single-gene phenotypes, by affected structure or process
Aspect: zebrafish anatomy

The layer within the retina where the bipolar cells synapse with the dendrites of the ganglion cells.

Genes whose perturbation gives this phenotype (66):
- fat1b (FAT atypical cadherin 1b): (morphology) mi2001Tg + CRISPR1-fat1b + CRISPR2-fat1b ZDB-PUB-190330-8; (irregular thickness) mi2001Tg + CRISPR1-fat1b + CRISPR2-fat1b ZDB-PUB-190330-8
- adamts10 (ADAM metallopeptidase with thrombospondin type 1 motif, 10): (morphology) rw0110bTg + MO1-adamts10 ZDB-PUB-220924-32
- cdh2 (cadherin 2, type 1, N-cadherin (neuronal)): (structure) cdh2<r210/r210> ZDB-PUB-030307-7; (patchy) cdh2<m117/m117> (AB) ZDB-PUB-970210-22
- ankrd33aa (ankyrin repeat domain 33Aa): (disorganized) AB + MO1-ankrd33aa ZDB-PUB-200115-9
- cdhr1a (cadherin related family member 1a): (decreased size) mi2001Tg + CRISPR1-cdhr1a + CRISPR2-cdhr1a ZDB-PUB-190330-8; (structure) mi2001Tg + CRISPR1-cdhr1a + CRISPR2-cdhr1a ZDB-PUB-190330-8
- slc24a5 (solute carrier family 24 member 5): (increased size) slc24a5<unspecified/unspecified> ZDB-PUB-200422-76
- get1 (guided entry of tail-anchored proteins factor 1): (decreased amount) get1<hi1482Tg/hi1482Tg> ZDB-PUB-151125-15
- cadm2b (cell adhesion molecule 2b): (morphology) mi2001Tg + CRISPR1-cadm2b + CRISPR2-cadm2b ZDB-PUB-190330-8
- cux2b (cut like homeobox 2b): (morphology) mi2001Tg + CRISPR1-cux2b + CRISPR2-cux2b ZDB-PUB-190330-8
- clcc1 (chloride channel CLIC like 1): (decreased thickness) clcc1<nds201/nds201> ZDB-PUB-180830-9; (decreased thickness) WT + MO1-clcc1 ZDB-PUB-180830-9
- opa1 (OPA1 mitochondrial dynamin like GTPase): (decreased amount) WT + CRISPR5-opa1 + CRISPR6-opa1 ZDB-PUB-250410-7
- apcdd1l (APC down-regulated 1 like): (morphology) mi2001Tg + CRISPR1-apcdd1l + CRISPR2-apcdd1l ZDB-PUB-190330-8
- cyfip2 (cytoplasmic FMR1 interacting protein 2): (absent) cyfip2<p400/p400> ZDB-PUB-180419-7
- itga5 (integrin subunit alpha 5): (morphology) mi2001Tg + CRISPR1-itga5 + CRISPR2-itga5 ZDB-PUB-190330-8; (irregular thickness) mi2001Tg + CRISPR1-itga5 + CRISPR2-itga5 ZDB-PUB-190330-8
- bbs2 (Bardet-Biedl syndrome 2): (decreased amount) bbs2<lri82/lri82> ZDB-PUB-201217-8
- gjd2a: (absent) gjd2a<fh437/fh437> ZDB-PUB-210605-2
- turbulent: (morphology) turbulent<m125/m125> (AB) ZDB-PUB-970210-22
- seraf (Schwann cell-specific EGF-like repeat autocrine factor): (morphology) mi2001Tg + CRISPR1-seraf + CRISPR2-seraf ZDB-PUB-190330-8
- tenm3 (teneurin transmembrane protein 3): (absent) tenm3<kg69/kg69> (EKW) ZDB-PUB-160706-11
- vcp (valosin containing protein): (neuron degenerate) WT + MO2-vcp ZDB-PUB-120503-23; (decayed) WT + MO2-vcp ZDB-PUB-120503-23
- top2b (DNA topoisomerase II beta): (deformed) top2b<s380/s380> (TL) ZDB-PUB-110603-15
- zny: (morphology) zny<m419/m419> (AB) ZDB-PUB-970210-22
- lamb2 (laminin subunit beta 2): (irregular thickness) mi2001Tg + CRISPR1-lamb2 + CRISPR2-lamb2 ZDB-PUB-190330-8; (morphology) mi2001Tg + CRISPR1-lamb2 + CRISPR2-lamb2 ZDB-PUB-190330-8
- sf3b4 (splicing factor 3b, subunit 4): (decreased thickness) sf3b4<hi1159Tg/hi1159Tg> ZDB-PUB-230602-36
- egr1 (early growth response 1): (morphology) mi2001Tg + CRISPR1-egr1 + CRISPR2-egr1 ZDB-PUB-190330-8; (has fewer parts of type retinal ganglion cell dendrite) AB + MO6-egr1 ZDB-PUB-130222-28; (decreased thickness) AB + MO6-egr1 ZDB-PUB-130222-28; 1 more
- prmt6 (protein arginine methyltransferase 6): (irregular thickness) mi2001Tg + CRISPR1-prmt6 + CRISPR2-prmt6 ZDB-PUB-190330-8
- ptf1a (pancreas associated transcription factor 1a): (decreased thickness) ptf1a<sa126/sa126> + MO1-ptf1a + MO4-ptf1a + MO4-tp53 ZDB-PUB-161116-6; (decreased thickness) ptf1a<sa126/sa126>; nns5Tg + MO1-ptf1a + MO4-ptf1a + MO4-tp53 ZDB-PUB-161116-6; (absent) WT + MO1-ptf1a + MO4-ptf1a ZDB-PUB-210519-6
- myo6b (myosin VIb): (irregular thickness) mi2001Tg + CRISPR1-myo6b + CRISPR2-myo6b ZDB-PUB-190330-8
- jag2b (jagged canonical Notch ligand 2b): (decreased amount) jag2b<ion28h/ion28h>; ion21hTg/ion21hTg ZDB-PUB-220902-3
- atoh7 (atonal bHLH transcription factor 7): (increased thickness) atoh7<th241/th241>; nns5Tg ZDB-PUB-161116-6
- nphs1 (NPHS1 adhesion molecule, nephrin): (morphology) mi2001Tg + CRISPR1-nphs1 + CRISPR2-nphs1 ZDB-PUB-190330-8
- ccnd1 (cyclin D1): (decreased thickness) WT + MO1-ccnd1 ZDB-PUB-051116-2
- adamtsl4 (ADAMTS like 4): (absent) adamtsl4<ucl6/ucl6> (AB) ZDB-PUB-240620-13
- ryk (receptor like tyrosine kinase): (disorganized) knu3Tg + MO1-ryk ZDB-PUB-100730-13
- vhl (von Hippel-Lindau tumor suppressor): (hyaloid vessel mislocalised) vhl<hu2117/hu2117>; y1Tg ZDB-PUB-190303-9; (has extra parts of type hyaloid vessel) vhl<hu2117/hu2117>; y1Tg ZDB-PUB-190303-9; (ocular blood vessel mislocalised) vhl<hu2081/+>; vhl<hu2117/+> ZDB-PUB-100330-19
- olfm1a (olfactomedin 1a): (decreased thickness) WT + MO1-olfm1a ZDB-PUB-080801-19
- cdk5r1b (cyclin dependent kinase 5, regulatory subunit 1b (p35)): (morphology) WT + MO2-cdk5r1b ZDB-PUB-131113-5; (decreased thickness) WT + MO2-cdk5r1b ZDB-PUB-131113-5
- sema4aa (sema domain, immunoglobulin domain (Ig), transmembrane domain (TM) and short cytoplasmic domain, (semaphorin) 4Aa): (morphology) WT + MO1-sema4aa ZDB-PUB-120909-6
- crb2a (crumbs cell polarity complex component 2a): (patchy) crb2a<m98/m98> (AB) ZDB-PUB-970210-22
- sox10 (SRY-box transcription factor 10): (morphology) mi2001Tg + CRISPR3-sox10 + CRISPR4-sox10 ZDB-PUB-190330-8; (irregular thickness) mi2001Tg + CRISPR3-sox10 + CRISPR4-sox10 ZDB-PUB-190330-8
- wt1b (WT1 transcription factor b): (morphology) mi2001Tg + CRISPR3-wt1b + CRISPR4-wt1b ZDB-PUB-190330-8
- pax2a (paired box 2a): (morphology) mi2001Tg + CRISPR5-pax2a + CRISPR6-pax2a ZDB-PUB-190330-8; (decreased thickness) mi2001Tg + CRISPR5-pax2a + CRISPR6-pax2a ZDB-PUB-190330-8
- pcdh17 (protocadherin 17): (decreased size) WT + MO1-pcdh17 ZDB-PUB-120830-38; (decreased size) WT + MO2-pcdh17 ZDB-PUB-120830-38
- nav1b (neuron navigator 1b): (morphology) mi2001Tg + CRISPR1-nav1b + CRISPR2-nav1b ZDB-PUB-190330-8
- f8 (coagulation factor VIII, procoagulant component): (structure) mi2001Tg + CRISPR1-f8 + CRISPR2-f8 ZDB-PUB-190330-8; (decreased thickness) mi2001Tg + CRISPR1-f8 + CRISPR2-f8 ZDB-PUB-190330-8
- irx7 (iroquois homeobox 7): (decreased thickness) AB + MO3-irx7 ZDB-PUB-120430-19; (decreased size) AB + MO1-irx7 ZDB-PUB-080902-21
- pals1a (protein associated with LIN7 1, MAGUK p55 family member a): (patchy) pals1a<m227/m227> (AB) ZDB-PUB-970210-22
- cadm1a (cell adhesion molecule 1a): (morphology) mi2001Tg + CRISPR2-cadm1a + CRISPR3-cadm1a ZDB-PUB-190330-8
- terf2 (telomeric repeat binding factor 2): (decreased thickness) terfa<hi3678Tg/+> ZDB-PUB-080826-21
- sptbn5 (spectrin, beta, non-erythrocytic 5): (morphology) mi2001Tg + CRISPR1-sptbn5 + CRISPR2-sptbn5 ZDB-PUB-190330-8; (irregular thickness) mi2001Tg + CRISPR1-sptbn5 + CRISPR2-sptbn5 ZDB-PUB-190330-8
- map1ab (microtubule-associated protein 1Ab): (morphology) mi2001Tg + CRISPR1-map1ab + CRISPR2-map1ab ZDB-PUB-190330-8
- prickle2b (prickle homolog 2b): (disorganized) knu3Tg + MO3-prickle2b ZDB-PUB-140619-9; (synapse disorganized) knu3Tg + MO3-prickle2b ZDB-PUB-140619-9
- cep290 (centrosomal protein 290): (has fewer parts of type microglial cell) cep290<fh297/fh297> ZDB-PUB-220608-11; (absent) cep290<fb208/fb208> (AB/TU) ZDB-PUB-210623-4; (absent) AB/TU + MO7-cep290 ZDB-PUB-210623-4
- ipo13b (importin 13b): (absent) AB + MO1-ipo13b ZDB-PUB-180428-4
- cadm1b (cell adhesion molecule 1b): (morphology) mi2001Tg + CRISPR1-cadm1b + CRISPR2-cadm1b ZDB-PUB-190330-8; (irregular thickness) mi2001Tg + CRISPR1-cadm1b + CRISPR2-cadm1b ZDB-PUB-190330-8
- cadm4 (cell adhesion molecule 4): (morphology) mi2001Tg + CRISPR1-cadm4 + CRISPR2-cadm4 ZDB-PUB-190330-8
- rtn4ip1 (reticulon 4 interacting protein 1): (absent) AB + MO1-rtn4ip1 ZDB-PUB-151125-14
- prickle1a (prickle homolog 1a): (synapse disorganized) knu3Tg + MO2-prickle1a ZDB-PUB-130125-1; (disorganized) knu3Tg + MO2-prickle1a ZDB-PUB-130125-1; (disorganized) knu3Tg + MO1-prickle1a ZDB-PUB-130125-1; 1 more
- dscaml1 (DS cell adhesion molecule like 1): (increased thickness) dscaml1<vt1/+> (AB/TL) ZDB-PUB-191108-5; (terminal bouton stratification) dscaml1<vt1/vt1> (AB/TL) ZDB-PUB-191108-5; (increased thickness) dscaml1<vt1/vt1> (AB/TL) ZDB-PUB-191108-5
- abhd12 (abhydrolase domain containing 12, lysophospholipase): (circular) WT + MO3-abhd12 ZDB-PUB-161129-6
- wnt5b (wingless-type MMTV integration site family, member 5b): (disorganized) knu3Tg + MO4-wnt5b ZDB-PUB-100730-13
- ube3d (ubiquitin protein ligase E3D): (decreased thickness) TU + MO2-ube3d ZDB-PUB-200403-152; (decreased thickness) TU + MO1-ube3d ZDB-PUB-200403-152
- cldn3c (claudin 3c): (decreased thickness) WT + MO3-cldn3c ZDB-PUB-200901-9; (decreased thickness) WT + MO2-cldn3c ZDB-PUB-200901-9
- cct5 (chaperonin containing TCP1, subunit 5 (epsilon)): (filamentous actin decreased distribution) cct5<tf212b/tf212b> (TU) ZDB-PUB-230321-37; (filamentous actin decreased amount) cct5<tf212b/tf212b> (TU) ZDB-PUB-230321-37
- ctbp2a (C-terminal binding protein 2a): (decreased amount) ctbp2a<ya400/ya400> ZDB-PUB-160614-9
- gmds (GDP-mannose 4,6-dehydratase): (disorganized) gmds<p31erb/p31erb> ZDB-PUB-101115-11

Identifier: ZFA:0001329
Synonyms: inner plexiform layer
Parent terms: is a anatomical entity; is a portion of tissue; part of retinal neural layer
